# protein methylesterase activity

Organism: Candida dubliniensis CD36
Source: Gene Ontology annotations
Aspect: molecular function
Evidence codes: IEA electronic annotation

Catalysis of the reaction: protein amino acid methyl ester + H2O = protein amino acid + methanol.

Genes annotated directly (1):
- PPE1 (carboxylesterase-mitochondrial 37S ribosomal protein YmS2): enables, IEA

Identifier: GO:0051723
Synonyms: protein carboxylic ester hydrolase activity
Parent terms: is a carboxylic ester hydrolase activity; is a catalytic activity, acting on a protein
